long-chain fatty-acyl-CoA biosynthetic process
Gallus gallus, Gene Ontology annotations

The chemical reactions and pathways resulting in the formation of a long-chain fatty-acyl-CoA any derivative of coenzyme A in which the sulfhydryl group is in a thioester linkage with a long-chain fatty-acyl group. A long-chain fatty acid has an aliphatic tail containing 13 to 22 carbons.

Identifier: GO:0035338
Synonyms: long-chain fatty acyl CoA biosynthetic process; long-chain fatty-acyl-CoA anabolism; long-chain fatty-acyl-CoA biosynthesis; long-chain fatty-acyl-CoA formation; long-chain fatty-acyl-CoA synthesis
Parent terms: is a long-chain fatty-acyl-CoA metabolic process; is a fatty-acyl-CoA biosynthetic process
Aspect: biological process
Evidence codes: IBA biological aspect of ancestor; IEA electronic annotation

Genes annotated directly (6):
- ACSL1 (acyl-CoA synthetase long-chain family member 1): involved in, IBA
- ACSL5 (acyl-CoA synthetase long-chain family member 5): involved in, IBA
- ACSL6 (acyl-CoA synthetase long-chain family member 6): involved in, IBA
- ELOVL4 (ELOVL fatty acid elongase 4): involved in, IEA
- ELOVL6 (ELOVL fatty acid elongase 6): involved in, IEA
- ELOVL7 (ELOVL fatty acid elongase 7): involved in, IEA
